Organism: Schizosaccharomyces pombe
Source: Gene Ontology annotations
Aspect: biological process
Evidence codes: ISO sequence orthology

Genes annotated directly (1):
- ccc2 (Cu(2+) transporting ATPase Ccc2): involved in, ISO

GO term: copper ion export
The directed movement of copper ions out of a cell or organelle.
Identifier: GO:0060003
Synonyms: copper export
Parent terms: is a copper ion transmembrane transport
